Organism: Homo sapiens
Source: DIANA-TarBase v9

Targets supported by PAR-CLIP (65):
CIZ1, MED13, ZNF326, RAB14, ENSG00000251537, GTPBP10, H1-2, CNOT7, TRMT6, VPS54, TEX10, AUH, CTNNB1, DUSP22, HJURP, MRPL44, MBNL1, AREL1, ZBED3, CSE1L, PEDS1-UBE2V1, COQ10B, SETD5, PAX9, EFR3A,
KSR2, IL21R, ARL5A, UBN2, RASA2, PPIF, RERE, NAA60, MAPK6, ZNF22, BICRAL, CASK, SPG11, MAT2A, LAMTOR1, CDK17, FASTKD1, PKN2, HINT1, MLLT10, VAPB, ASXL1, MARK2, VCL, ZC3H7A,
RBL2, RBM22, ATL1, RIF1, RASSF5, UBE2E1, EXOC8, PRDM4, MEX3A, ZNF92, ZNF174, RAP2C, RANGAP1, XRCC4, TIMP1

microRNA: hsa-miR-548q
